reactive nitrogen species metabolic process
Mus musculus, Gene Ontology annotations

The chemical reactions and pathways involving a reactive nitrogen species.

Identifier: GO:2001057
Synonyms: reactive nitrogen species metabolism; RNS metabolic process; RNS metabolism
Parent terms: is a metabolic process
Child terms with annotated genes: nitrate metabolic process (4); nitric oxide metabolic process (23)
Aspect: biological process
Evidence codes: ISO sequence orthology

Genes annotated directly (1):
- Prdx5 (peroxiredoxin 5): involved in, ISO

Further genes annotated to more specific terms (24):
- Spr (sepiapterin reductase)
- Mtarc1 (mitochondrial amidoxime reducing component 1)
- Cygb (cytoglobin)
- Cyb5b (cytochrome b5 type B)
- Hsp90aa1 (heat shock protein 90, alpha (cytosolic), class A member 1)
- Thap4 (THAP domain containing 4)
- Cyb5r3 (cytochrome b5 reductase 3)
- Nos3 (nitric oxide synthase 3, endothelial cell)
- Slc7a2 (solute carrier family 7 (cationic amino acid transporter, y+ system), member 2)
- Cyp1a1 (cytochrome P450, family 1, subfamily a, polypeptide 1)
- Cps1 (carbamoyl-phosphate synthetase 1)
- P2rx4 (purinergic receptor P2X, ligand-gated ion channel 4)
- Rora (RAR-related orphan receptor alpha)
- Mtarc2 (mitochondrial amidoxime reducing component 2)
- Nos2 (nitric oxide synthase 2, inducible)
- Nos1 (nitric oxide synthase 1, neuronal)
- Slc7a6 (solute carrier family 7 (cationic amino acid transporter, y+ system), member 6)
- Tlr2 (toll-like receptor 2)
- Cyp1b1 (cytochrome P450, family 1, subfamily b, polypeptide 1)
- Por (cytochrome p450 oxidoreductase)
- Sod3 (superoxide dismutase 3, extracellular)
- Ppara (peroxisome proliferator activated receptor alpha)
- Ddah1 (dimethylarginine dimethylaminohydrolase 1)
- Tlr6 (toll-like receptor 6)
